Organism: Homo sapiens
Source: Rat Genome Database disease ontology annotations
Evidence codes: IAGP association of genotype and phenotype

Genes annotated directly (4):
- AMT (aminomethyltransferase): IAGP from ClinVar; IAGP from ClinVar PMID:10873393; IAGP from ClinVar PMID:25741868; 2 more
- GLDC: IAGP from ClinVar; IAGP from OMIM; IAGP from ClinVar PMID:10873393; 16 more
- PCDH19 (protocadherin 19): IAGP from ClinVar; IAGP from ClinVar PMID:28492532
- GCSH: IAGP from ClinVar PMID:25741868

Disease: glycine encephalopathy 1
A glycine encephalopathy that has material basis in homozygous or compound heterozygous mutation in the GLDC gene, a member of the mitochondrial glycine cleavage system that encodes the P protein, on chromosome 9p24.
Identifier: DOID:0070616
Synonyms: GCE1
Parent terms: is a glycine encephalopathy
